# hyp3

Organism: Caenorhabditis briggsae
Source: WormBase anatomy annotations

Cylindrical hypodermal syncytium in head

Genes expressed here (1):
- Cbr-catp-1 (Protein CBR-CATP-1): WBPaper00029059

Identifier: WBbt:0004690
Parent terms: is a hypodermal cell; is a syncytium; part of anterior hypodermis
